# proteinase activated receptor binding

Organism: Sus scrofa
Source: Gene Ontology annotations
Aspect: molecular function
Evidence codes: IEA electronic annotation

Binding to a proteinase activated receptor.

Genes annotated directly (1):
- PHB1 (prohibitin 1): enables, IEA

Identifier: GO:0031871
Parent terms: is a G protein-coupled receptor binding
